Organism: Mus musculus
Source: miEAA, GO Annotations indirect mature

microRNAs (73):
mmu-miR-494-3p, mmu-miR-709, mmu-miR-743b-3p, mmu-miR-324-3p, mmu-miR-5101, mmu-miR-151-3p, mmu-miR-882, mmu-miR-139-5p, mmu-miR-7681-5p, mmu-miR-532-3p, mmu-miR-491-5p, mmu-miR-1199-5p, mmu-miR-6948-5p, mmu-miR-743b-5p, mmu-miR-1195, mmu-miR-3058-3p, mmu-miR-669a-3p, mmu-miR-124-3p, mmu-miR-7013-3p, mmu-miR-5098, mmu-miR-466q, mmu-let-7b-5p, mmu-miR-105, mmu-miR-34b-5p, mmu-miR-3085-3p,
mmu-miR-1934-5p, mmu-miR-5106, mmu-miR-743a-3p, mmu-miR-302b-3p, mmu-miR-302d-3p, mmu-miR-291a-3p, mmu-miR-298-5p, mmu-miR-337-3p, mmu-miR-136-5p, mmu-miR-129-2-3p, mmu-miR-466i-3p, mmu-miR-5127, mmu-miR-181a-5p, mmu-miR-129-1-3p, mmu-miR-706, mmu-miR-5135, mmu-miR-1912-3p, mmu-miR-150-5p, mmu-miR-1194, mmu-miR-669o-3p, mmu-miR-3074-1-3p, mmu-miR-10a-5p, mmu-miR-467f, mmu-miR-1954, mmu-miR-665-3p,
mmu-miR-703, mmu-miR-7053-3p, mmu-miR-541-5p, mmu-miR-185-5p, mmu-miR-1964-5p, mmu-miR-5114, mmu-miR-669c-3p, mmu-miR-466f-3p, mmu-miR-302a-3p, mmu-miR-10b-5p, mmu-miR-9-5p, mmu-miR-3473a, mmu-miR-129-5p, mmu-miR-208a-5p, mmu-miR-1896, mmu-miR-294-3p, mmu-miR-3064-5p, mmu-miR-295-3p, mmu-miR-669a-3-3p, mmu-miR-758-3p, mmu-miR-339-5p, mmu-miR-6999-3p, mmu-miR-3089-5p

microRNA set: cell-cell adhesion mediator activity (GO:0098632)
